SM1L.p
Caenorhabditis elegans, WormBase anatomy annotations

post-embryonic cell of pedigree SM1L.p

Identifier: WBbt:0007291
Parent terms: is a post-embryonic cell

Genes expressed here (1):
- dig-1 (Mesocentin): WBPaper00028377
